biotin synthase activity
Arabidopsis thaliana, Gene Ontology annotations

Catalysis of the reaction: (4R,5S)-dethiobiotin + [sulfur carrier]-SH + 2 reduced [2Fe-2S]-[ferredoxin] + 2 S-adenosyl-L-methionine = [sulfur carrier]-H + biotin + 2 5'-deoxyadenosine + 2 L-methionine + 2 oxidized [2Fe-2S]-[ferredoxin].

Identifier: GO:0004076
Parent terms: is a sulfurtransferase activity
Aspect: molecular function
Evidence codes: IBA biological aspect of ancestor; IEA electronic annotation

Genes annotated directly (1):
- BIO2 (Radical SAM superfamily protein): enables, IEA; IBA
